Organism: Homo sapiens
Source: miEAA, Published Diseases mature

microRNAs (403):
hsa-miR-1266-5p, hsa-miR-874-3p, hsa-miR-640, hsa-miR-1268a, hsa-miR-1202, hsa-miR-133b, hsa-miR-331-5p, hsa-miR-525-3p, hsa-miR-18a-3p, hsa-miR-202-3p, hsa-miR-628-3p, hsa-miR-1203, hsa-miR-1301-3p, hsa-miR-522-5p, hsa-miR-497-5p, hsa-miR-141-5p, hsa-miR-153-3p, hsa-miR-34c-3p, hsa-miR-28-3p, hsa-miR-1263, hsa-miR-1228-3p, hsa-miR-606, hsa-miR-330-5p, hsa-miR-422a, hsa-miR-637,
hsa-miR-219a-1-3p, hsa-miR-373-3p, hsa-miR-34a-3p, hsa-miR-301b-3p, hsa-miR-496, hsa-miR-217-5p, hsa-miR-20b-5p, hsa-miR-765, hsa-miR-518a-3p, hsa-miR-425-3p, hsa-let-7g-3p, hsa-miR-203a-3p, hsa-miR-517c-3p, hsa-miR-325, hsa-miR-509-3-5p, hsa-miR-1282, hsa-miR-208b-3p, hsa-miR-627-5p, hsa-miR-591, hsa-miR-337-5p, hsa-miR-484, hsa-miR-513a-3p, hsa-miR-492, hsa-miR-188-5p, hsa-miR-92b-5p,
hsa-miR-126-3p, hsa-miR-934, hsa-miR-581, hsa-miR-296-3p, hsa-miR-433-3p, hsa-miR-1234-3p, hsa-miR-21-5p, hsa-miR-582-3p, hsa-miR-188-3p, hsa-miR-558, hsa-let-7b-5p, hsa-miR-629-5p, hsa-miR-564, hsa-miR-132-3p, hsa-miR-432-5p, hsa-miR-142-5p, hsa-miR-1537-3p, hsa-miR-1912-3p, hsa-miR-1247-5p, hsa-miR-431-5p, hsa-miR-135a-5p, hsa-miR-548p, hsa-miR-760, hsa-miR-29b-3p, hsa-miR-1260a,
hsa-miR-516b-5p, hsa-miR-1251-5p, hsa-miR-936, hsa-miR-495-3p, hsa-miR-939-5p, hsa-miR-1272, hsa-miR-30e-3p, hsa-let-7c-5p, hsa-miR-1278, hsa-miR-623, hsa-miR-553, hsa-miR-363-3p, hsa-miR-342-3p, hsa-miR-451a, hsa-miR-944, hsa-miR-552-3p, hsa-miR-1255a, hsa-miR-487b-3p, hsa-let-7d-3p, hsa-miR-30a-5p, hsa-miR-941, hsa-miR-183-3p, hsa-miR-24-1-5p, hsa-miR-31-3p, hsa-miR-646,
hsa-miR-650, hsa-miR-605-5p, hsa-miR-561-3p, hsa-miR-1911-5p, hsa-miR-216a-5p, hsa-miR-873-5p, hsa-miR-421, hsa-miR-658, hsa-miR-548j-5p, hsa-miR-222-3p, hsa-miR-28-5p, hsa-miR-365a-3p, hsa-miR-326, hsa-miR-1294, hsa-miR-432-3p, hsa-miR-597-5p, hsa-miR-770-5p, hsa-miR-193a-5p, hsa-miR-616-5p, hsa-miR-125a-3p, hsa-let-7d-5p, hsa-miR-499a-3p, hsa-miR-596, hsa-miR-223-5p, hsa-miR-1269a,
hsa-miR-1261, hsa-miR-592, hsa-miR-518c-5p, hsa-miR-1283, hsa-miR-539-5p, hsa-miR-145-5p, hsa-miR-181d-5p, hsa-miR-1181, hsa-miR-1270, hsa-miR-33b-5p, hsa-miR-545-3p, hsa-miR-302c-3p, hsa-miR-1538, hsa-miR-520d-5p, hsa-miR-196a-3p, hsa-miR-33a-5p, hsa-miR-92a-1-5p, hsa-miR-518a-5p, hsa-miR-1231, hsa-miR-200a-5p, hsa-miR-922, hsa-miR-1306-3p, hsa-miR-1225-5p, hsa-miR-507, hsa-miR-135b-5p,
hsa-miR-7-2-3p, hsa-miR-138-1-3p, hsa-miR-541-5p, hsa-miR-18b-3p, hsa-miR-1246, hsa-miR-664a-3p, hsa-miR-18b-5p, hsa-miR-302c-5p, hsa-miR-106a-5p, hsa-miR-548m, hsa-miR-1208, hsa-miR-380-3p, hsa-miR-342-5p, hsa-miR-367-5p, hsa-miR-149-3p, hsa-miR-30a-3p, hsa-miR-128-3p, hsa-miR-567, hsa-miR-216b-5p, hsa-miR-1180-3p, hsa-miR-454-3p, hsa-miR-105-5p, hsa-miR-652-3p, hsa-miR-124-5p, hsa-miR-621,
hsa-miR-589-3p, hsa-miR-302f, hsa-miR-107, hsa-miR-105-3p, hsa-miR-1233-3p, hsa-miR-92b-3p, hsa-miR-328-3p, hsa-miR-885-3p, hsa-miR-1226-3p, hsa-miR-604, hsa-miR-520d-3p, hsa-miR-1281, hsa-miR-523-3p, hsa-miR-20b-3p, hsa-miR-195-5p, hsa-miR-1253, hsa-miR-374a-5p, hsa-miR-518d-5p, hsa-miR-1321, hsa-miR-409-5p, hsa-miR-34c-5p, hsa-miR-32-5p, hsa-miR-554, hsa-miR-551b-5p, hsa-miR-556-5p,
hsa-miR-17-5p, hsa-miR-302d-3p, hsa-miR-571, hsa-miR-612, hsa-miR-885-5p, hsa-miR-340-5p, hsa-miR-598-3p, hsa-miR-106a-3p, hsa-miR-629-3p, hsa-miR-590-5p, hsa-miR-221-5p, hsa-miR-1292-5p, hsa-miR-555, hsa-miR-197-3p, hsa-miR-301a-3p, hsa-miR-300, hsa-miR-361-5p, hsa-miR-545-5p, hsa-miR-632, hsa-miR-541-3p, hsa-miR-452-3p, hsa-miR-194-5p, hsa-miR-1207-5p, hsa-miR-214-3p, hsa-miR-501-3p,
hsa-miR-523-5p, hsa-miR-1289, hsa-miR-374b-5p, hsa-miR-1296-5p, hsa-miR-562, hsa-miR-802, hsa-miR-101-3p, hsa-miR-1307-3p, hsa-miR-1207-3p, hsa-miR-185-5p, hsa-miR-330-3p, hsa-miR-526b-5p, hsa-miR-126-5p, hsa-miR-455-3p, hsa-miR-31-5p, hsa-let-7i-3p, hsa-miR-219a-5p, hsa-miR-199a-5p, hsa-miR-26b-3p, hsa-miR-587, hsa-miR-509-5p, hsa-miR-485-5p, hsa-miR-103a-3p, hsa-miR-106b-5p, hsa-miR-200b-5p,
hsa-miR-183-5p, hsa-miR-423-5p, hsa-miR-320d, hsa-miR-887-3p, hsa-miR-520c-5p, hsa-miR-204-5p, hsa-miR-624-5p, hsa-miR-1324, hsa-miR-570-3p, hsa-miR-633, hsa-miR-138-2-3p, hsa-miR-548c-3p, hsa-miR-491-3p, hsa-miR-588, hsa-miR-641, hsa-miR-508-5p, hsa-miR-16-2-3p, hsa-miR-93-5p, hsa-miR-625-5p, hsa-miR-603, hsa-miR-211-5p, hsa-miR-96-3p, hsa-miR-891a-5p, hsa-miR-660-5p, hsa-miR-577,
hsa-miR-1206, hsa-miR-1908-5p, hsa-miR-576-3p, hsa-miR-18a-5p, hsa-miR-600, hsa-miR-25-5p, hsa-miR-1275, hsa-miR-635, hsa-miR-505-3p, hsa-miR-616-3p, hsa-miR-222-5p, hsa-miR-29a-5p, hsa-miR-551b-3p, hsa-miR-24-2-5p, hsa-miR-518d-3p, hsa-miR-548d-3p, hsa-miR-376b-3p, hsa-miR-26a-1-3p, hsa-miR-135a-3p, hsa-miR-32-3p, hsa-miR-595, hsa-miR-129-1-3p, hsa-miR-193b-3p, hsa-miR-1227-3p, hsa-miR-450b-5p,
hsa-miR-337-3p, hsa-miR-297, hsa-miR-450b-3p, hsa-miR-92a-3p, hsa-miR-9-3p, hsa-miR-193b-5p, hsa-miR-593-5p, hsa-let-7e-3p, hsa-miR-576-5p, hsa-miR-219a-2-3p, hsa-miR-490-5p, hsa-miR-127-5p, hsa-miR-23b-3p, hsa-miR-186-5p, hsa-miR-516a-5p, hsa-miR-490-3p, hsa-miR-520f-3p, hsa-miR-933, hsa-miR-521, hsa-miR-580-3p, hsa-miR-224-5p, hsa-miR-889-3p, hsa-miR-409-3p, hsa-miR-374a-3p, hsa-miR-223-3p,
hsa-miR-346, hsa-miR-299-5p, hsa-miR-888-3p, hsa-miR-379-5p, hsa-miR-194-3p, hsa-miR-146a-5p, hsa-miR-143-5p, hsa-miR-214-5p, hsa-miR-154-5p, hsa-miR-675-5p, hsa-miR-181a-2-3p, hsa-miR-17-3p, hsa-miR-548o-3p, hsa-miR-653-5p, hsa-miR-891b, hsa-miR-218-1-3p, hsa-miR-380-5p, hsa-miR-27b-3p, hsa-miR-744-5p, hsa-miR-589-5p, hsa-miR-1267, hsa-miR-30c-1-3p, hsa-miR-631, hsa-miR-892a, hsa-miR-144-3p,
hsa-miR-491-5p, hsa-miR-143-3p, hsa-miR-19b-3p, hsa-miR-298, hsa-miR-1291, hsa-miR-494-3p, hsa-miR-1184, hsa-miR-148a-3p, hsa-miR-497-3p, hsa-miR-489-3p, hsa-miR-548b-5p, hsa-miR-384, hsa-miR-151a-3p, hsa-miR-137-3p, hsa-miR-345-5p, hsa-miR-503-5p, hsa-miR-199b-3p, hsa-miR-302a-3p, hsa-miR-1228-5p, hsa-miR-483-3p, hsa-miR-139-3p, hsa-miR-767-5p, hsa-miR-1305, hsa-miR-206, hsa-miR-191-3p,
hsa-miR-654-3p, hsa-miR-1279, hsa-miR-23a-3p, hsa-miR-26b-5p, hsa-miR-671-3p, hsa-miR-519d-3p, hsa-miR-144-5p, hsa-miR-423-3p, hsa-miR-146b-3p, hsa-miR-515-5p, hsa-miR-548i, hsa-miR-378a-3p, hsa-miR-1226-5p, hsa-miR-20a-3p, hsa-miR-96-5p, hsa-miR-1290, hsa-miR-1303, hsa-miR-877-5p, hsa-miR-607, hsa-miR-513b-5p, hsa-miR-132-5p, hsa-miR-20a-5p, hsa-miR-654-5p, hsa-miR-140-3p, hsa-miR-122-3p,
hsa-miR-624-3p, hsa-miR-208a-3p, hsa-let-7a-5p

microRNA set: colon cancer deregulated
